Organism: Homo sapiens
Source: Enrichr library CellMarker 2024
Set type: marker genes of a cell type
Resource: http://bio-bigdata.hrbmu.edu.cn/CellMarker/

Genes (12):
PROM1, LGR6, PLAUR, SOX2, THY1, ALCAM, ALDH1A1, SUSD2, CD44, SLC22A3, POU5F1, MYC

Gene list: Stem Cell Lung Human
